Gene set: PMC6109294-13045 2018 650 MOESM1 ESM.xlsx-ST12 KEGG JURKAT-Unnamed 11 KLF6
Species: Homo sapiens
Database: Enrichr library Rummagene transcription factors
Study: PMC6109294
Set type: gene sets mined from supplementary tables of open-access papers
Resource: https://rummagene.com/

Genes (70):
BMS1, CSNK2A1, CSNK2A2, CSNK2A3, CSNK2B, DKC1, DROSHA, EIF6, EMG1, FBL, FCF1, GAR1, GNL2, GNL3, GNL3L, GTPBP4, HEATR1, IMP3, IMP4, LSG1, MDN1, MPHOSPH10, NAT10, NHP2, NMD3,
NOB1, NOL6, NOP10, NOP56, NOP58, NVL, NXF1, NXF3, NXT1, NXT2, POP1, POP4, POP5, POP7, PWP2, RAN, RBM28, RCL1, REXO1, REXO2, RIOK1, RIOK2, RPP25, RPP25L, RPP30,
RPP40, RRP7A, RRP7BP, SBDS, SNU13, TBL3, TCOF1, UTP14A, UTP14C, UTP15, UTP18, UTP4, UTP6, WDR3, WDR36, WDR43, WDR75, XPO1, XRN1, XRN2
